Organism: Mus musculus
Source: Enrichr library MGI Mammalian Phenotype Level 4 2024
Set type: genes associated with a phenotype
Resource: http://www.informatics.jax.org/

Genes (11):
Klc1, Cav1, Psen1, Lrrk2, Grn, Stub1, Prkn, Il33, Sorl1, Khdrbs2, Hspa4

Gene set: Tau Protein Deposits MP:0004250
